Organism: Mus musculus
Source: Enrichr library MGI Mammalian Phenotype 2017
Set type: genes associated with a phenotype

Genes (14):
- Atf4 (activating transcription factor 4)
- Agpat2 (1-acylglycerol-3-phosphate O-acyltransferase 2)
- Ins1 (insulin I)
- Pax2 (paired box 2)
- Cadm1 (cell adhesion molecule 1)
- Insr (insulin receptor)
- Lep (leptin)
- Mir184 (microRNA 184)
- Spop (speckle-type BTB/POZ protein)
- INS
- Aldh1b1 (aldehyde dehydrogenase 1 family, member B1)
- Hprt1 (hypoxanthine phosphoribosyltransferase 1)
- Lepr (leptin receptor)
- Slc8a1 (solute carrier family 8 (sodium/calcium exchanger), member 1)

Set: MP:0009113 increased pancreatic beta cell mass
